Organism: Homo sapiens
Source: DSigDB
Evidence: PubChem bioassay activity

Targets (9):
- CBX1 (chromobox 1): Potency 26.6795 uM
- CYP1A2 (cytochrome P450 family 1 subfamily A member 2)
- CYP2D6 (cytochrome P450 family 2 subfamily D member 6 (gene/pseudogene)): Potency 25.1189 uM
- MTOR (mechanistic target of rapamycin kinase): Potency 0.414 uM; Potency 3.6898 uM; Potency 4.6451 uM; Potency 9.2683 uM
- NFE2L2 (NFE2 like bZIP transcription factor 2): Potency 9.2 uM
- NFKB1 (nuclear factor kappa B subunit 1): Potency 7.0795 uM
- PIM1 (Pim-1 proto-oncogene, serine/threonine kinase)
- STK33 (serine/threonine kinase 33)
- TDP1 (tyrosyl-DNA phosphodiesterase 1): Potency 3.5481 uM; Potency 5.6234 uM; Potency 7.3078 uM; Potency 8.1995 uM

Compound: LY 294002
